NMDA selective glutamate receptor signaling pathway
Canis lupus familiaris, Gene Ontology annotations

The series of molecular signals initiated by glutamate binding to an NMDA-selective glutamate receptor on the surface of the target cell, followed by the movement of ions through a channel in the receptor complex, and ending with the regulation of a downstream cellular process, e.g. transcription.

Identifier: GO:0098989
Parent terms: is a ionotropic glutamate receptor signaling pathway
Aspect: biological process
Evidence codes: IEA electronic annotation

Genes annotated directly (1):
- NLGN1 (neuroligin 1): involved in, IEA
